Set: EGFR/ERBB2 -> TP53 Signaling
Species: Homo sapiens
Database: Enrichr library Elsevier Pathway Collection
Set type: genes taking part in a curated pathway
Resource: http://www.transgene.ru/disease-pathways/

Genes (41):
- AREG (amphiregulin)
- BTC (betacellulin)
- CDC42 (cell division cycle 42)
- EGF (epidermal growth factor)
- EGFR (epidermal growth factor receptor)
- ERBB2 (erb-b2 receptor tyrosine kinase 2)
- EREG (epiregulin)
- GAB1 (GRB2 associated binding protein 1)
- GRB2 (growth factor receptor bound protein 2)
- HBEGF (heparin binding EGF like growth factor)
- ITK (IL2 inducible T cell kinase)
- ITPR1 (inositol 1,4,5-trisphosphate receptor type 1)
- MAP2K1 (mitogen-activated protein kinase kinase 1)
- MAP2K2 (mitogen-activated protein kinase kinase 2)
- MAP2K3 (mitogen-activated protein kinase kinase 3)
- MAP2K4 (mitogen-activated protein kinase kinase 4)
- MAP2K6 (mitogen-activated protein kinase kinase 6)
- MAP2K7 (mitogen-activated protein kinase kinase 7)
- MAP3K1 (mitogen-activated protein kinase kinase kinase 1)
- MAPK1 (mitogen-activated protein kinase 1)
- MAPK10 (mitogen-activated protein kinase 10)
- MAPK14 (mitogen-activated protein kinase 14)
- MAPK3 (mitogen-activated protein kinase 3)
- MAPK8 (mitogen-activated protein kinase 8)
- MAPK9 (mitogen-activated protein kinase 9)
- NRG1 (neuregulin 1)
- NRG3 (neuregulin 3)
- PDPK1 (3-phosphoinositide dependent protein kinase 1)
- PLCG1 (phospholipase C gamma 1)
- PTK2B (protein tyrosine kinase 2 beta)
- RAC1 (Rac family small GTPase 1)
- RAF1 (Raf-1 proto-oncogene, serine/threonine kinase)
- RASGRF1 (Ras protein specific guanine nucleotide releasing factor 1)
- RASGRP1 (RAS guanyl releasing protein 1)
- SHC1 (SHC adaptor protein 1)
- SOS1 (SOS Ras/Rac guanine nucleotide exchange factor 1)
- SRC (SRC proto-oncogene, non-receptor tyrosine kinase)
- TGFA (transforming growth factor alpha)
- TP53 (tumor protein p53)
- VAV1 (vav guanine nucleotide exchange factor 1)
- VAV2 (vav guanine nucleotide exchange factor 2)
